# regulation of tumor necrosis factor-mediated signaling pathway

Organism: Gallus gallus
Source: Gene Ontology annotations
Aspect: biological process
Evidence codes: IBA biological aspect of ancestor; IEA electronic annotation

Any process that modulates the rate or extent of the tumor necrosis factor-mediated signaling pathway. The tumor necrosis factor-mediated signaling pathway is the series of molecular signals generated as a consequence of tumor necrosis factor binding to a cell surface receptor.

Genes annotated directly (4):
- CYLD (CYLD lysine 63 deubiquitinase): involved in, IEA
- SHARPIN (SHANK associated RH domain interactor): involved in, IEA
- SPATA2 (spermatogenesis associated 2): involved in, IEA
- OTU (deubiquitinase with linear linkage specificity): involved in, IBA; IEA

Further genes annotated to more specific terms (16):
RFFL, GAS6, BIRC8, CPNE1, TRAIP, PARK2, ADAM10, TRIM32, LAPTM5, TRAF2, UBE2K, APOA1, ADAM17, TAX1BP1, CCDC3, ADIPOQ

Identifier: GO:0010803
Synonyms: regulation of TNF signaling; regulation of TNF-mediated signaling pathway; regulation of tumor necrosis factor-mediated signalling pathway
Parent terms: is a regulation of cytokine-mediated signaling pathway
Regulates: regulates tumor necrosis factor-mediated signaling pathway
Child terms with annotated genes: negative regulation of tumor necrosis factor-mediated signaling pathway (8); positive regulation of tumor necrosis factor-mediated signaling pathway (8)
